# negative regulation of DNA-templated transcription

Organism: Caenorhabditis elegans
Source: Gene Ontology annotations
Aspect: biological process
Evidence codes: IBA biological aspect of ancestor; IDA direct assay; IEA electronic annotation; IGI genetic interaction; IMP mutant phenotype; ISS sequence or structural similarity; NAS non-traceable author statement

Any process that stops, prevents, or reduces the frequency, rate or extent of cellular DNA-templated transcription.

Genes annotated directly (18):
- bet-1 (Bromodomain-containing protein bet-1): involved in, IGI with smo-1 (has input egl-15; has input sur-7) PMID:24285704; IMP (occurs in hermaphrodite somatic gonadal cell; has input ceh-22) PMID:24346701
- bro-1 (Core-binding factor subunit beta homolog bro-1): involved in, IMP (has input rnt-1) PMID:17933794; IMP (has input rnt-1) PMID:18158917
- flh-1 (FLYWCH transcription factor 1): involved in, IGI with flh-2 PMID:18794349; IBA; IEA
- flh-2 (FLYWCH transcription factor 2): involved in, IGI with flh-1 PMID:18794349; IBA; IEA
- flh-3 (FLYWCH transcription factor 3): involved in, IGI with flh-2 PMID:18794349; IBA
- htz-1 (Histone H2A.V): involved in, IGI with mys-1 (occurs in hermaphrodite somatic gonadal cell; has input ceh-22) PMID:24346701
- jmjc-1 (Bifunctional lysine-specific demethylase and histidyl-hydroxylase NO66): involved in, ISS
- jmjd-2 (Lysine-specific demethylase 4): involved in, ISS
- lin-14 (Protein lin-14): involved in, IMP (has input nlp-45) PMID:36977380
- lin-53 (putative histone-binding protein lin-53): involved in, NAS PMID:17075059
- mys-1 (Histone acetyltransferase Tip60 homolog): involved in, IGI with htz-1 (occurs in hermaphrodite somatic gonadal cell; has input ceh-22) PMID:24346701
- pop-1 (Protein pop-1): involved in, IDA PMID:11742996
- prmt-5 (Protein arginine N-methyltransferase 5): involved in, IDA PMID:19521535
- smo-1 (Small ubiquitin-related modifier): involved in, IGI with bet-1 (has input egl-15; has input sur-7) PMID:24285704
- sop-2 (Polycomb protein sop-2;SAM domain-containing protein): involved in, IMP PMID:12791274; IGI with sor-3 PMID:17215367; IMP PMID:17215367
- sor-3 (Sop-2-related protein 3): involved in, IGI with sop-2 PMID:17215367; IMP PMID:17215367; IBA
- sys-1 (Beta-catenin homolog sys-1): involved in, IMP (has input ceh-34; happens during mesodermal cell fate specification; happens during mesodermal cell fate specification; has input eya-1) PMID:19427847
- unc-37 (Transcription factor unc-37): involved in, ISS PMID:9165118

Genes annotated directly: involved in, IEA (17):
- egl-27 (Egg-laying defective protein 27;GATA-type domain-containing protein)
- mab-10 (NAB transcription cofactor mab-10)
- phf-32 (Zinc finger PHD-type domain-containing protein)
- melo-1 (Periphilin-1 C-terminal domain-containing protein;RRM domain-containing protein)
- K04C2.2 (DNA polymerase V)
- nfya-2 (Nuclear transcription factor Y subunit nfya-2)
- sma-9 (Transcription factor sma-9)
- athp-1 (PHD-type domain-containing protein)
- fog-3 (Anti-proliferative protein domain-containing protein)
- hsb-1 (Heat shock factor-binding protein 1)
- T26A8.4 (C3H1-type domain-containing protein)
- tbx-2 (T-box protein 2)
- bra-1 (MYND-type domain-containing protein)
- vhl-1 (von Hippel-Lindau tumor suppressor homolog)
- zag-1 (Zinc finger E-box-binding homeobox protein zag-1)
- ekl-4 (DNA methyltransferase 1-associated protein 1)
- bra-2 (MYND-type domain-containing protein)

Genes annotated directly: involved in, IBA (15):
spr-1, C16C10.4, jmjd-5, C50F4.12, rcor-1, cir-1, mes-2, sir-2.1, swsn-3, saeg-1, mbtr-1, lin-61, F28F8.7, D1044.6, Y105C5A.1

Complexes and other annotated entities (2):
- CCAAT-binding factor complex, nfya-1 variant: involved in, IEA
- CCAAT-binding factor complex, nfya-2 variant: involved in, IEA

Further genes annotated to more specific terms (128):
- mab-3 (Protein male abnormal 3)
- ces-1 (C2H2-type domain-containing protein)
- hda-4 (Histone deacetylase 4)
- Y39E4B.6 (IK cytokine;Smad nuclear-interacting protein 1)
- uba-1 (E1 ubiquitin-activating enzyme)
- hlh-25 (Helix-loop-helix protein 25)
- hda-3 (Histone deacetylase)
- nhr-80 (Nuclear hormone receptor family member nhr-80)
- med-1 (GATA-type domain-containing protein)
- sox-3 (Transcription factor sox-3)
- flcn-1 (Folliculin;Folliculin DENN domain-containing protein;UDENN FLCN/SMCR8-type domain-containing protein)
- unc-4 (Homeobox protein unc-4)
- ztf-2 (Zinc finger protein ztf-2)
- hbl-1 (C2H2-type domain-containing protein;Hunchback-like protein)
- hda-1 (Histone deacetylase 1)
- lag-1 (Suppressor of hairless protein homolog)
- egl-44 (TEA domain-containing protein;Transcription enhancer factor-like protein egl-44)
- C16C10.8 (LYAR-type C2HC zinc finger protein)
- daf-3 (Smad protein daf-3)
- sem-2 (Transcription factor sem-2)
- daf-12 (Nuclear hormone receptor HR3;Nuclear hormone receptor family member daf-12)
- atf-7 (Transcription factor atf-7)
- lin-22 (Helix-loop-helix protein lin-22)
- pos-1 (RNA-binding protein pos-1)
- blmp-1 (B lymphocyte-induced maturation protein 1 homolog)
- ztf-27 (C2H2-type domain-containing protein)
- atf-2 (Transcription factor atf-2)
- hlh-27 (BHLH domain-containing protein)
- egl-18 (Putative transcription factor egl-18)
- end-1 (GATA-type domain-containing protein)
- daf-6 (SSD domain-containing protein)
- irx-1 (Putative iroquois-class homeodomain protein irx-1)
- mab-9 (T-box protein 12)
- met-1 (Histone-lysine N-methyltransferase)
- prdx-2 (Peroxiredoxin prdx-2)
- ref-1 (Regulator of fusion ref-1)
- ubc-9 (SUMO-conjugating enzyme UBC9)
- ref-2 (Zinc finger transcription factor ref-2)
- bnc-1 (Basonuclin zinc finger protein homolog)
- egl-5 (Homeobox protein egl-5)
- ccct-1 (Coiled-coil and C2 domain-containing protein 1-like)
- sox-2 (HMG box domain-containing protein;Transcription factor sox-2)
- pie-1 (Pharynx and intestine in excess protein 1)
- elt-2 (Transcription factor elt-2)
- sdc-1 (C2H2-type domain-containing protein;Zinc finger protein sdc-1)
- mef-2 (MEF2 transcription factor homolog)
- nhr-7 (Nuclear hormone receptor family member nhr-7)
- zgpa-1 (Zinc finger CCCH-type with G patch domain-containing protein)
- tlf-1 (TATA box-binding protein-like 1)
- ctbp-1 (C-terminal-binding protein 1)
- hda-2 (Putative histone deacetylase 2)
- Y37E11B.1 (C2H2-type domain-containing protein)
- sex-1 (Steroid hormone receptor family member cnr14)
- vab-7 (Homeobox protein vab-7)
- gei-13 (Gex-3-interacting protein 13)
- set-1 (Histone-lysine N-methyltransferase set-1;SET domain-containing protein)
- nhr-2 (Nuclear hormone receptor family member nhr-2)
- nhr-8 (Nuclear hormone receptor family member nhr-8)
- nsy-7 (Transcription factor nsy-7)
- ham-3 (SWI/SNF chromatin-remodeling accessory subunit 1)
- sin-3 (Paired amphipathic helix protein sin-3)
- cfi-1 (AT-rich interactive domain-containing protein cfi-1)
- mes-6 (Polycomb protein mes-6)
- lin-42 (PAS domain-containing protein;Period protein homolog lin-42)
- hlh-10 (Helix-loop-helix protein 10)
- daf-5 (Ski protein homolog)
- egl-43 (Zinc finger protein egl-43)
- ztf-3 (C2H2-type domain-containing protein)
- ceh-39 (Homeobox protein ceh-39)
- daf-16 (Forkhead box protein O)
- mab-5 (Homeobox protein mab-5)
- sdc-3 (Zinc finger protein sdc-3)
- nhr-66 (Nuclear hormone receptor family member nhr-66)
- nfyb-1 (Nuclear transcription factor Y subunit nfyb-1)
- mml-1 (BHLH domain-containing protein;Protein WBSCR14 homolog)
- tra-1 (Sex-determining transformer protein 1)
- peb-1 (FLYWCH-type zinc finger-containing protein peb-1)
- unc-130 (Forkhead box protein unc-130)
- nhr-69 (Nuclear hormone receptor family member nhr-69)
- ceh-16 (Homeobox protein engrailed-like ceh-16)
- egl-46 (Transcription factor egl-46)
- let-418 (Protein let-418)
- F10E7.11 (ELM2 domain-containing protein)
- lin-35 (Retinoblastoma-like protein homolog lin-35)
- sdc-2 (Sex determination and dosage compensation protein sdc-2)
- nfya-1 (Nuclear transcription factor Y subunit nfya-1)
- hlh-26 (Helix-loop-helix protein 26)
- clk-1 (NADPH-dependent 3-demethoxyubiquinone 3-hydroxylase, mitochondrial)
- uri-1 (Unconventional prefoldin RPB5 interactor)
- nhr-85 (Nuclear hormone receptor family member nhr-85)
- znf-236 (C2H2-type domain-containing protein)
- unc-55 (Nuclear hormone receptor unc-55)
- sel-7 (Putative transcription factor sel-7)
- dcp-66 (Transcription factor dcp-66)
- elt-7 (Transcription factor elt-7)
- zfp-3 (C3H1-type domain-containing protein)
- mbd-2 (Methyl-CpG binding protein 2/3 C-terminal domain-containing protein)
- lin-37 (uncharacterized protein)
- fcp-1 (RNA polymerase II subunit A C-terminal domain phosphatase)
- ztf-11 (Zinc finger protein ztf-11)
- dro-1 (Protein Dr1)
- ldb-1 (LIM domain-binding protein 1;LIM interaction domain-containing protein)
- med-2 (GATA-type domain-containing protein)
- nfyc-1 (Nuclear transcription factor Y subunit nfyc-1)
- fos-1 (Transcription factor fos-1)
- ztf-14 (C2H2-type domain-containing protein)
- ncl-1 (B box-type domain-containing protein;B-box type zinc finger protein ncl-1;RING-type E3 ubiquitin transferase)
- lin-40 (DIOX_N domain-containing protein;ELM2 domain-containing protein)
- T07F8.4 (ELM2 domain-containing protein)
- pag-3 (Zinc finger protein GFI1 homolog pag-3)
- elt-1 (GATA-type domain-containing protein;Transcription factor elt-1)
- wdr-23 (DDB1- and CUL4-associated factor 11 homolog)
- sir-2.4 (NAD-dependent protein deacetylase sir-2.4)
- elt-6 (Transcription factor elt-6)
- picd-1 (Pry-1 Interacting and CABIN1 Domain containing)
- nhr-48 (Nuclear hormone receptor family member nhr-48;Nuclear receptor domain-containing protein)
- daf-8 (Smad protein daf-8)
- ztf-23 (C2H2-type domain-containing protein)
- hcf-1 (Host cell factor homolog hcf-1)
- met-2 (Histone-lysine N-methyltransferase met-2)
- elt-3 (Transcription factor elt-3)
- mafr-1 (Repressor of RNA polymerase III transcription MAF1)
- lin-1 (ETS domain-containing protein)
- odd-1 (Protein odd-skipped-related 1)
- end-3 (GATA-type domain-containing protein)
- mrg-1 (Mortality factor related protein 1)
- nfx-1 (Transcriptional repressor NF-X1 homolog)
- sem-4 (Spalt-like protein sem-4)

Identifier: GO:0045892
Synonyms: down regulation of transcription, DNA-dependent; down-regulation of transcription, DNA-dependent; downregulation of transcription, DNA-dependent; negative regulation of cellular transcription, DNA-dependent; negative regulation of transcription, DNA-dependent; negative regulation of transcription, DNA-templated
Parent terms: is a regulation of DNA-templated transcription; is a negative regulation of RNA biosynthetic process
Regulates: negatively regulates DNA-templated transcription
Child terms with annotated genes: negative regulation of transcription by RNA polymerase II (131); negative regulation of transcription by RNA polymerase I (2); negative regulation of transcription by RNA polymerase III (2); negative regulation of DNA-templated transcription, elongation (3); negative regulation of miRNA transcription (1)
